Organism: Caenorhabditis elegans
Source: Gene Ontology annotations
Aspect: biological process
Evidence codes: IBA biological aspect of ancestor

Genes annotated directly (1):
- C54G6.2 (C-CAP/cofactor C-like domain-containing protein;TBCC domain-containing protein 1): involved in, IBA

GO term: maintenance of Golgi location
Any process in which the Golgi is maintained in a specific location within a cell and prevented from moving elsewhere.
Identifier: GO:0051684
Synonyms: maintenance of Golgi apparatus localization; maintenance of Golgi body localization
Parent terms: is a Golgi localization; is a maintenance of organelle location
